regulation of transcription elongation from RNA polymerase II promoter (GO:0034243)
Caenorhabditis elegans, WormEnrichr library GO Biological Process 2018

Set type: genes annotated to a Gene Ontology biological process

Genes (13):
- cdc-73 (Cell division cycle protein 73)
- cdk-12 (Cyclin-dependent kinase 12)
- cdk-9 (putative cyclin-dependent kinase 9)
- ceh-24 (Homeobox protein ceh-24)
- ceh-28 (Homeobox protein ceh-28)
- elc-1 (Elongin-C)
- elc-2 (Elongin-C)
- emb-5 (Suppressor of Ty 6 homolog)
- F54F7.10 (Elongin-C)
- gtf-2F2 (General transcription factor IIF subunit 2)
- leo-1 (RNA polymerase-associated protein LEO1)
- rcq-5 (ATP-dependent DNA helicase)
- spt-16 (FACT complex subunit spt-16)
